microRNA set: transmembrane receptor protein tyrosine kinase activity (GO:0004714)
Species: Rattus norvegicus
Database: miEAA, GO Annotations indirect mature

microRNAs (3):
- rno-miR-193b-3p
- rno-miR-34a-3p
- rno-miR-93-5p
